# motor peripheral neuropathy

Organism: Danio rerio
Source: Alliance of Genome Resources disease annotations
Evidence codes: IEA electronic annotation

A neuropathy that is characterized by inflammation or degeneration of the peripheral motor nerves.

Associated genes (9):
- slc5a6b (solute carrier family 5 member 6): implicated via orthology, IEA based on SLC5A6 (Hsa)
- egr2b (early growth response 2b): implicated via orthology, IEA based on EGR2 (Hsa)
- egr2a (early growth response 2a): implicated via orthology, IEA based on EGR2 (Hsa)
- slc12a6 (solute carrier family 12 member 6): implicated via orthology, IEA based on Slc12a6 (Mmu)
- arhgef10 (Rho guanine nucleotide exchange factor 10): implicated via orthology, IEA based on ARHGEF10 (Hsa)
- tfg (trafficking from ER to golgi regulator): implicated via orthology, IEA based on TFG (Hsa)
- stmn2a (stathmin 2a): implicated via orthology, IEA based on Stmn2 (Mmu)
- stmn2b (stathmin 2b): implicated via orthology, IEA based on Stmn2 (Mmu)
- slc5a6a (solute carrier family 5 member 6a): implicated via orthology, IEA based on SLC5A6 (Hsa)

Further genes annotated to more specific terms (274):
ndrg1a erlin2 nefla gba2 alms1 rtn2a nfu1 prpsap2 vamp1b abhd16a kif1ab polg gnb4a prps1b kif5aa plp1b atl3 ap4e1 lrsam1 slc25a46 spg21 ficd mfn1a mtm1 si:ch211-202f3.4
dcaf8 surf1 trim2a nipa1 dars2 kif1aa mtmr6 ap4m1 sptssa sec23ip kars1 pi4kaa hk1 inf2 hoxd10a hspd1 uchl1 ubap1 nt5c2b cox18 entpd1 tecpr2 bag3 nfascb cox6a1
aifm1 pnkp cyp2u1 fhdc3 cryabb spg7 neflb mpz ddhd1a mag als2a pmp22a kif1b fbln5 atp1a1a.5 spartb ddhd2 tomm70 b4galnt1b pdxkb reep1 sod1 trim2b zgc:56231 dync1h1
sh3tc2 capn3a sbf2 mtmr2 mxc reep6 litaf dhtkd1 hspb1 morc2 zgc:154055 arl6ip1 washc5 atp1a1a.2 naglu sptan1 fhdc1 snapc4 vcp fgd1 zgc:100918 rab7b sbf1 gbf1 bscl2
pi4kab zgc:158270 pcyt2 nars1 polr3b vamp1a mtmr3 kif5c capn2l cryaa trpv4 fgd4a mt-atp6 jph1b cadm3 gan rtn3 yars1 zfyve26 ap4s1 kif20a gars1 tmem63c vps37a atl1
amfra kif1ca gjc2 mtmr1a capn2b pnpla6 nfasca mars1 nipa2 pdk3a fgd4b mpv17 b4galnt1a atp1a3b l2hgdh cfap276 plekhg5a mfn2 pnpla7b gjb1b hpdl atp5mc1 nrcama capn8 fars2
fgd slc5a7a rtn4a mxg plekhg5b capn1b itpr3 gdap1 atp1a3a atp13a2 jag1a slc1a4 mtrfr reep3a als2b tnfrsf11b spg11 zgc:136872 atp1a1a.1 capn2a atp1a1a.3 pdxka ighmbp2 cox6a2 rab7a
kpna3 fig4a gjb1a arhgap19 capn1a ap4b1 phyh trpm7 reep3b klc2 mtmr4 gstt2 kif5ab bscl2l cct5 iba57 cyp7b1 mars2 si:ch211-202f3.3 atp13a3 rnf170 mtmr7a spast dstyk rtn1a
afg3l2 gstt1b ampd2a reep2 mtmr7b atl2 si:ch211-260e23.8 prpsap1 borcs7 jph1a cpt1a2b gnb4b rtn4b dnm2a nrg1 tbcb dnm2b dnm3b si:ch211-260e23.7 rtn2b slc33a1 capn9 hars aars1 fa2h
ampd2b capn1 pmp22b ndrg1b cryaba erlin1 chl1a chl1b zgc:101715 zgc:162184 nt5c2a mxa zgc:101583 aars2 mfn1b prps1a psmc4 jag1b ap5z1 plp1a prx hspb2 mtmr1b atp5mc3a kif5ba
atp5mc3b l1cama atp1a1b opa3 pdk3b reep5 selenoi mtmr9 gstt1a zgc:112052 ddhd1b hspb8 atp1a2a zgc:136908 pex7 aldh18a1 mtmr8 amfrb l1camb sparta zgc:110319 atp1a1a.4 lmna capn12

Identifier: DOID:2477
Synonyms: hereditary motor and sensory neuropathies; hereditary motor and sensory neuropathy; HMSN; HSMN; HSMN - hereditary sensory and motor neuropathy; neuropathic muscular atrophy
Parent terms: is a neuropathy; is a Nervous System Heredodegenerative Disorders
Child terms with annotated genes: Alstrom syndrome (1); SPOAN syndrome (1); hereditary neuropathy with liability to pressure palsies (2); autosomal recessive sensory neuropathy with spastic paraplegia (1); autosomal dominant distal hereditary motor neuronopathy 7 (1); sensory ataxic neuropathy, dysarthria, and ophthalmoparesis (1); Refsum disease (4); Charcot-Marie-Tooth disease (128); hereditary spastic paraplegia (148); Giant Axonal Neuropathy (2)
